Organism: Rattus norvegicus
Source: Rat Genome Database disease ontology annotations
Evidence codes: ISO sequence orthology

Genes annotated directly (1):
- Slc1a1 (solute carrier family 1 member 1): susceptibility, ISO from OMIM

Disease: schizophrenia 18
A schizophrenia that has material basis in a mutation of the SLC1A1 gene on chromosome 9p24.2.
Identifier: DOID:0070093
Synonyms: schizophrenia susceptibility 18; SCZD18
Parent terms: is a monogenic disease; is a schizophrenia
